ESCAPE Omics Signatures of Genes and Proteins for Stem Cells
Organism: Homo sapiens
Source: Harmonizome
Sets of target genes of transcription factors from published ChIP-chip, ChIP-seq, and other transcription factor binding site profiling studies;sets of differentially expressed genes following perturbation of a protein from gene expression data in GEO; sets of interacting proteins from high- and low-throughput protein-protein interaction studies; sets of targets of microRNAs from public databases, computationally predicted or experimentally verified

Protein_SOCS3_19056487: IL6ST, JAK1
Protein_CTNNB1_17372190: CREBBP, EP300
Protein_POU5F1_19536159: CTCF, YY1
Protein_SALL1_21062744: NANOG, SOX2
Protein_JARID2_20075857: EED, EZH2, SUZ12
Protein_HELLS_16395332: DNMT3A, DNMT3B
Protein_SALL4_19440552: HDAC1, HDAC2, MTA1, MTA2, RBBP4, RBBP7
mRNA_TP53_12145208: CREBBP, ETS1
mRNA_KLF5_18983969: HDAC2, MTA2
Protein_WWTR1_18568018: SMAD2, SMAD3, SMAD4
Protein_PXN_11791180: PTK2, SRC
Protein_MIZF_17520687: NPAT
Protein_NR6A1_16631596: DNMT3A, DNMT3B
Protein_ZFP281_17093407: CDK1, DPF2, EWSR1, RIF1, SALL4
Protein_NANOG_18454141: MTA1, MTA2
Protein_IL6ST_19544440: LIFR, PIK3CA, YES1
Protein_GJA1_18055446: GJB3, GJC1
Protein_XPO4_19349578: SOX2, SRY
Protein_ATRX_20110566: CBX5
Protein_KLF4_19816951: POU5F1, SOX2
Protein_NOTCH2_18055449: RBPJ
Protein_WIZ_16702210: CTBP2, EHMT1, EHMT2
Protein_LIFR_19544440: PIK3CA, YES1
Protein_NOTCH1_18055449: RBPJ
Protein_NANOG_18223644: REL, RELA, RELB
Protein_NR6A1_17030610: MBD2, MBD3
Protein_MED23_11934987: MED16, MED24
Protein_ZSCAN10_19740739: POU5F1, SOX2
